Organism: Mus musculus
Source: CellMarker 2.0
Tissue: Aorta
Condition: normal

Marker genes (5):
- Nkg7 (natural killer cell group 7 sequence): single-cell sequencing (PMID 29545365)
- Cd8b1 (CD8 subunit beta 1): single-cell sequencing (PMID 29545365)
- Cd3e (CD3 antigen, epsilon polypeptide): experiment (PMID 31988506)
- Cd4 (CD4 antigen): experiment (PMID 31988506)
- Cd8a (CD8 subunit alpha): experiment (PMID 31988506, 34862465); single-cell sequencing (PMID 29545365)

Cell type: CD8+ T cell, Aorta
Cell Ontology: CL:0000625
Papers: Single-Cell RNA-Seq Reveals the Transcriptional Landscape and Heterogeneity of Aortic Macrophages in Murine Atherosclerosis. Circulation research 2018 (PMID 29545365) | Pro-efferocytic nanoparticles are specifically taken up by lesional macrophages and prevent atherosclerosis. Nature nanotechnology 2020 (PMID 31988506) | Single-cell analysis of salt-induced hypertensive mouse aortae reveals cellular heterogeneity and state changes. Experimental & molecular medicine 2021 (PMID 34862465)
